# KLF12 (KLF transcription factor 12)

Organism: Homo sapiens
Source: ChEA3 tissue library, other lower GI
Content: genes co-expressed with the factor in samples of this tissue

Co-expressed genes (300):
SACS, PYGO1, CEP170, ZNF518B, FER, MIB1, SMAD5, CDK14, MEX3C, FRS2, BMPR2, ATP7A, ZDBF2, ZNF644, RYK, PCDH18, CEP120, ZFR, ZNF697, CAND1, ARID2, LNPK, LATS1, QSER1, PCNX4,
ZYG11B, HECTD2, CCDC88A, LRP6, EPC2, GSK3B, UBE3A, RFX7, ACAP2, TNKS, TUSC3, RLIM, ATF7IP, WDFY1, STAG1, ZFYVE9, XPO4, SAMTOR, ZKSCAN8, MAP3K7, MAPK8, ATF2, PPIP5K2, RNF169, ST6GALNAC3,
ZZZ3, PDS5A, CLOCK, WDR41, HCFC2, INPP5F, CDK19, SNX13, PTAR1, AQR, KIDINS220, RNF38, FAM171B, SEC24B, ZNF148, AFF4, DICER1, ANKRD50, RBM12, HACE1, DZIP3, SMARCAD1, MED13, ICE1, SP3,
HNRNPLL, SOCS5, INTS8, CAMSAP2, MTMR2, NEDD1, NCBP1, MED23, BRD10, BRAF, ZNF12, ZNF286A, UBXN2B, RB1CC1, TMEM106B, SMAD4, PIK3CA, ATG2B, TOPBP1, TNPO1, MAP2K4, WDR47, TTC3, SOS1, RASA1,
EIF4G2, AKAP11, KATNAL1, DIS3, PRKCI, OSBPL8, MATR3, TRAPPC11, VEZF1, ATP11C, KLHL11, ZNF354C, POLR2M, MAML2, CACNA2D1, OR11A1, FKTN, TPP2, RLF, LTN1, TSPYL5, ZFP1, ZNF484, PRKD3, ZNF17,
GMPS, ZNF678, TAF2, GTF3C4, RNF150, ZC3HAV1L, STRN, ZNF260, ANKRD28, RICTOR, RIF1, PGAP1, BLTP3B, PLEKHA8, PHTF2, ZMYM4, ZSCAN26, ANKIB1, ZNF510, TRIM33, MYO1B, RAB3GAP2, RO60, SCAF8, UBR1,
HECTD1, TRPC1, MKLN1, GPRASP2, CACHD1, ZMYM2, MAP4K5, MTMR6, BICC1, PTPRD, HACD4, ZNF638, SMARCA5, PHC3, SPRED1, PBX1, ITGB1, BMPR1A, ZNF227, RBPJ, CUL4B, LIN54, ROBO1, SENP6, ZBTB41,
REPS1, CSDE1, NLGN1, NHLRC2, UBTD2, DYNC2H1, CDC27, NEMP1, HLTF, MBOAT2, COG6, SOS2, MPDZ, ZNF45, ZNF594, MARCHF7, ZBTB44, RAB22A, RC3H1, CDK17, GPR180, LRCH2, DESI2, CUL3, SLC71A1,
ARHGAP5, BTBD1, RTTN, UBE4A, PHACTR2P1, OSBPL9, TEAD1, TENT2, PTBP2, HAUS6, FBXO38, RP11-536C10.3, ARL5A, ZBED6, DYRK1A, AKT3, MSH6, PJA2, ZFP28, GNPDA2, ATMIN, LRRC8C, ZC3H11A, BRWD3, PRRC1,
UBR3, PIK3C3, CLASP2, EMSY, KLHL7, HYCC1, CDK13, PHF20L1, TOP2B, TNKS2, RHOBTB1, CCDC14, PTPRG, ATE1, NUP58, NUP133, PDGFC, PTPN4, MDFIC, ASAP2, BLTP1, RBBP9, KLHL9, BRWD1, TOGARAM1,
RPS6KC1, FNIP1, MEF2A, FBXL4, CRYZP1, TASOR, N4BP2, ARL5B, ADAM17, TBL1XR1, SCFD1, TRPM7, PPP6R3, ZBTB37, CHM, LNPEP, ATP6V1C1, FRMD6, MON2, SMCHD1, RBM26, RBM27, SP4, MRPS30, RHOBTB3,
CHD1, ZNF627, NSMAF, RCBTB2, PCDH15, MANEA, PCM1, ARHGAP28, RB1, WDR26, DIP2B, DCTN4, AP000866.1, TAS2R31, PPP2R3A, GPSM2, RABEP1, ZNF184, RAPGEF2, POGK, KPNA4, SS18, POT1, CPSF6, QKI
